Organism: Sus scrofa
Source: Gene Ontology annotations
Aspect: biological process
Evidence codes: IEA electronic annotation

Genes annotated directly: involved in, IEA (4):
- DTX3L (deltex E3 ubiquitin ligase 3L)
- PTPN1 (protein tyrosine phosphatase non-receptor type 1)
- LAPTM5 (lysosomal protein transmembrane 5)
- LOC102165807 (E3 ubiquitin-protein ligase Itchy homolog)

Further genes annotated to more specific terms (2):
- APOE (apolipoprotein E)
- PCSK9 (proprotein convertase subtilisin/kexin type 9)

GO term: positive regulation of receptor catabolic process
Any process that activates or increases the frequency, rate or extent of receptor catabolic process.
Identifier: GO:2000646
Synonyms: positive regulation of receptor breakdown; positive regulation of receptor catabolism; positive regulation of receptor degradation
Parent terms: is a positive regulation of catabolic process; is a positive regulation of macromolecule metabolic process; is a regulation of receptor catabolic process
Regulates: positively regulates receptor catabolic process
Child terms with annotated genes: positive regulation of low-density lipoprotein particle receptor catabolic process (2)
